Organism: Homo sapiens
Source: Harmonizome dataset Klijn et al., Nat. Biotechnol., 2015 Cell Line Gene Expression Profiles
Set type: cell line
Association: gene-cell line associations by differential expression of gene across cell lines
Measurement: gene expression by RNA-seq

High expression (639):
CNTROB, BIRC2, VPS11, BUD13, RNF26, MIR3656, H2AX, CENATAC, CBL, DDX10, ARCN1, CUL5, SLC35F2, AURKB, UBASH3B, TMEM123, DPAGT1, NPAT, ALKBH8, HINFP, RPL23AP64, KMT2A, YAP1, TRAPPC4, PHLDB1,
DDX6, KCTD9, TLCD5, POGLUT3, WRAP53, BTBD6, ACAT1, ARHGEF12, CD151, HMBS, ATM, NLRX1, USP2-AS1, DVL2, CWF19L2, RANGRF, NDEL1, SLC25A35, C2CD2L, GATD1, RPS25, RIC8A, PRDM11, HYOU1, DCUN1D5,
PHRF1, TCEAL3, ARHGDIA, POLR2L, PFAS, TRMT61A, DIAPH3, MIR324, SLC37A4, PURA, PARVA, TRAPPC1, TFE3, AASS, XRCC3, CCDC85C, NEDD1, GPS2, CEP126, BIRC5, SETD3, TOP3A, CDCA4, BORCS6, PIK3C2A,
PSRC1, CCNK, DDX24, OGFOD3, BCL9L, IFT46, MCRIP1, ALKBH5, CENPI, AP2A2, UHRF1, TECPR2, NEXN-AS1, TEDC1, MEX3D, LMNB2, COPS3, NBPF3, CORO1C, COA8, KLC1, KIF18A, CHID1, CDCA3, LLGL1,
GNA11, LOC100507437, TP53, EXT2, SHMT1, LRRFIP2, WNT5B, ADM, KIRREL3, DNAH11, SBF2-AS1, CTDNEP1, BTBD10, ZNF714, EIF5A, ZNF699, ELP5, USP47, ZNF431, PAX6, EPN2, LOC100130331, FJX1, WDR20, LINC02901,
BRF1, FXR2, CDCA2, MARCHF3, MATCAP2, PIMREG, TXLNA, FOXO3B, NAA38, DENND5A, CNN3, C11orf58, ANLN, LOC100506870, FLII, CENPA, AKT1, PHF23, PACS1, TCP11L1, HGS, GRAMD2B, MATN2, GNRH1, KIF4A,
FOXN3, RFX2, MIR1292, MIEF2, CHD3, ARHGAP42, PEMT, CDC42BPB, APBB1, FTSJ1, OXSR1, SNAPC1, PRC1-AS1, HCCS, ACTG1, USP2, HRAS, SNHG10, SRSF4, MGARP, SYDE1, MICAL2, KRABD2, SERPINE1, AOX1,
MTA1, EVI5L, SBF2, TSPAN4, SMCR8, FTX, PABIR3, DDAH1, MOK, DRC9, LOC440028, OTUD5, BOK, SSR4P1, CHMP6, PRR5L, KIF17, CDC20, FEZ2, KIF2C, ACOT9, CCDC137, BACC1, BDNF-AS, PRC1,
OXTR, ZNF738, TOB2P1, WTIP, ATG2B, ALYREF, UXT-AS1, PPP4R4, ZNF674-AS1, CRY1, KIF23, DNAJC6, ARAF, EIF5, RP2, SKA3, DYNC1H1, BAG5, MAPK7, DYNC2H1, PHTF2, LATS2, PTPN21, BDNF, NAV1,
TEAD1, CYB5D1, ELAC2, NEXN, KCTD11, DRC12, RUSC2, MICALL1, C11orf65, TBCD, MXRA7, TRAM2, ZNF286B, ULBP3, TEAD4, STK11IP, CBX1, PRKAR2A, NAGK, CRIM1, SGSH, CCDC92, ARMH4, SNORD25, TIAM2,
ILK, ASXL1, DUSP14, GADD45A, UBR7, MPRIP, ANKRD13A, LINC00294, JUN, CCDC148, SEC14L1, PER1, NOL9, DNAJB4, ZHX3, B3GALT6, TMEM115, CHST7, ASB1, STRA13, LRRC47, TIMM10, GPR176, ZNF404, LOC145694,
NBPF1, RGMB-AS1, MICA, SKP2, MIR497HG, SERAC1, CTSC, PANK4, ACADVL, FZD2, PIN1, IFI27L2, MIR636, CDCA8, RRM1, COPB1, MBD3, CD99, ALS2, RAF1, CDKN3, KIF7, POLR3G, SAMTOR, NECTIN1,
HABP4, SZRD1, RAD18, GTPBP6, SGCB, PCDHGC3, SACS, UBE2J2, GMPPB, TCHP, MICU2, TCF19, DLG1-AS1, MIR3940, KNSTRN, CHST14, LOC646471, EXOC7, TRIM44, ZYG11B, MELK, TTL, STK25, GOLGA4, FOXN3-AS1,
ICMT, ELK1, NFIX, C1orf198, ZNF85, TRAF3, LIMA1, PARD3B, MAP3K7CL, CKAP2L, SNX12, ZNF430, NUAK1, MIR3917, PALM2AKAP2, CD320, CEP131, FLNC, C3orf18, KATNAL1, DAPK3, NPLOC4, PLEKHM2, SIVA1, ZNF18,
DLG4, EIF3F, CENPB, RRAS2, CPED1, STC2, TRIM52-AS1, EIF4G2, RFLNB, TMEM25, MARK3, ZNF839, PTDSS2, DOHH, DYNC1LI1, MKRN2, ARIH2OS, TBC1D25, PPP3CB, VAMP2, WDR44, EPOP, HOXC6, OPHN1, CACTIN-AS1,
RAD54L, ALKBH3, EMD, TNFSF12, SUPT3H, ADARB1, P3H3, GEMIN2P2, RFNG, ZNF367, RABGEF1, NCAPH, TLCD3A, DLGAP5, CUL4B, CITED2, BUB1, COL12A1, CTIF, WDR45B, BAHCC1, C1D, SLC39A13, SYNE3, CACTIN,
FLCN, C1QL1, WDR77, PCNX1, SNORA52, RPSA2, WWC2, LIN7C, PIANP, ZSWIM9, SKI, ARL10, RAI1, PEX10, CCN1, ZNF674, UBE2S, SRP68, SH3RF1, TOLLIP, PMP22, ITGB2, MYO9B, TEX261, CDH4,
RPP40, RWDD1, MED9, DSE, KIFC1, ACTN1, CLSPN, SWAP70, PHF13, PSMC1, SH2D5, NKX3-1, MAP2K4, RAB11FIP5, DNAJB5, CCDC107, MFSD11, MIR3652, FMR1-AS1, ATP6V0E2-AS1, SEC14L1P1, DDX20, SGO2, CFAP58, MYH10,
C22orf23, APIP, ZC3H12C, HOXB9, LOX, ZNF326, LOC100506990, NSD2, CLIC4, PCDHGC4, KIF18B, SERTAD2, BMPR2, VRK1, RTL8C, PKD2, TTC31, PCDHGC5, FZR1, PRSS12, SMARCD3, PCDHGB3, PCDHGA9, PCDHGA5, RPLP2,
PCDHGA1, RNF11, PEX14, PCDHGA6, NRGN, CAMK1, CSPG4, IPO7, PCDHGA8, GTSE1, IPO5P1, HMGN2, ASPSCR1, PCDHGA3, PCDHGA2, BACE1-AS, ABHD17A, SMTN, FN3KRP, PCDHGA10, PCDHGA4, PCDHGB6, ATP6V1D, MN1, PCDHGB7,
DEK, LRRC41, SART1, ROBO3, PCDHGA7, ADAM19, PEA15, PCDHGA12, PCDHGA11, ASPM, PCDHGB1, ADAT3, SLC38A10, TK1, GPS1, SNORA23, KIF20A, PCDHGB2, SCN8A, PCDHGB4, ZW10, CAVIN1, MIR210HG, B4GALT2, KYAT3,
C1QTNF9B, TEX56P, RTL8B, TMEM225B, FGD1, SNORD97, RAPH1, CHIC2, C9orf40, FSTL3, COMMD1, PRPSAP2, FAM120C, SACK1D, SOCS5, ZNF726, RECK, RASSF1, MTFR1L, TGFBRAP1, OGG1, MEST, SLC25A29, GFOD3P, LINC01547,
CENPO, YJU2, RANGAP1, COL1A1, GAS2L3, ALOX12, SH3BP4, NEURL4, PRH1-PRR4, DMAP1, IP6K1, HMMR, PTTG1, THAP3, NUF2, TMPO-AS1, LOC644936, PCDHGB5, LOC100128164, SEPTIN10, CKAP5, LARP6, IRAK1, CDKN2C, KHSRP,
SAP30BP, EXOC6B, ARL16, TWSG1, NIN, GLRX5, TLN2, FAAP100, PPP2R5E, HAUS8, GNB3, RAG2, MTLN, GMEB1, TULP3, CEP170B, TMEM237, PTPN14, RPL26L1, PSMC3, FSTL1, HDGFL2, PAPOLA, SUV39H1, UTRN,
ZNF708, KATNA1, CSRNP1, IKBKG, CINP, PXDC1, PDCL3, SLC38A12, STOML1, KCTD17, PCLO, NUP85, GPKOW, ZNF300, SMG6, ST7-AS1, ARHGEF18, TCEAL4, PIF1, CC2D1B, GPX1, TRIM68, DEAF1, BOC, CENPE,
MGC72080, EPG5, SEMA4F, FOXM1, PALS1, EVI5, BICD1, MAP2K3, BOD1, QSER1, NCAPD2, TSPYL4, ZSCAN25, BTG3

Low expression (522):
SNORD89, SNORA5B, ZNF233, SLC49A3, DCAF17, H2BC18, SNORA60, KCNIP4, EFCAB12, APOBEC3D, EML2-AS1, ATP5ME, METTL8, KCNE2, AQP1, NDUFB5, UMAD1, MRPL22, RNF149, MEIG1, FLJ21408, MIR573, ECT2L, ALG3, DNAH7,
MYL5, ISCU, CCDC175, MIR4750, TGDS, GUSBP15, C1orf54, CPSF3, UQCRBP1, MIR4685, PEX2, ACER2, GUCA1B, APOBEC3A, TLK1, C1QL3, LOC389906, LETMD1, TTC16, GRIN1, ARF3, RPGRIP1, VTA1, SMA4, TIGD4,
SEMA3G, RBM26, TBX6, GTF2E1, ZNF721, ABCC11, ZFP69, LAMP3, LRGUK, HPS1, STX18-AS1, RNF13, RBP5, SYCE1L, DHRS12, ACP1, RBM26-AS1, IL20RB, BBC3, SPATA32, SNAI1, EXO5, NDUFB4, SLC60A1, MYO1G,
CFAP206, LCA5L, RANBP17, FSAF1, FP6628, SULT1A2, GAK, THOC3, MBTD1, TNNC1, SNORA50A, ACP5, NPIPA5, CCDC30, MLANA, LPAR2, SEPTIN9, DHRS4L2, SULT1A1, LOC100506674, STX17, PTER, NR4A2, SLC38A9, USP12,
MINDY4, INMT-MINDY4, KLHL24, EAPP, PLPP6, TMC8, CCDC191, NLRP9, PSME1, LOC283038, MYNN, PFDN5, CARMIL3, REM2, NSG1, PICK1, PDCD6, LYG2, NOX1, OBI1, CCDC102B, B3GALT4, THEM4, LGALS4, ATP6V1A,
ATP5PO, ANAPC16, EBPL, LOC100507291, RRN3P3, N4BP3, DRC1, PCGF3, IST1, CFAP298, GRIP2, ITPR3, LOC100653061, TRMT10C, CHST5, ODR4, PUS3, SH2D3C, EIF3K, HIGD1B, GLMP, DHRS4L1, SLC25A12, NAIP, TMEM74B,
TMBIM6, FCER1G, PRORP, TMEM167A, NDUFAB1, TMEM143, IDI2, RNASEL, DCTN5, DLG3, ISG20L2, BEGAIN, ZBTB7B, RNR2, LOC100507250, TESMIN, GFM2, ZNF329, U2SURP, LRRC8E, DENND2D, ATXN7L3B, TTC12, SLC10A5, N4BP1,
FASTKD1, TNFSF9, ARHGAP30, HSD11B2, EIF3H, CCDC122, UBA5, SEC62, TNFRSF11A, VMA22, PACRGL, DIABLO, MYBPC2, COPZ1, PRKAR1B, TRAPPC9, IFT70B, ZNF467, SPCS1, GIN1, STX17-AS1, IFIH1, BBS2, XPNPEP3, SPARCL1,
OAS2, ATAD1, TEC, APOBEC3B, ITFG1, PPP1R2B, NCK1, DYNC2LI1, COX6B1, PALB2, COX6C, MKRN2OS, ENTPD3, FAM241A, GATD3, TMEM164, SSPOP, PMEL, PTK2B, PIGG, CFL1P1, RPS6, LOC100335030, FBXO45, ASCC1,
TCP10L, MTRNR2L1, SREK1IP1, BRD10, ZP3, RMDN1, COX5B, C1RL, DMC1, LAPTM5, FZD6, SURF1, LOC399815, DUSP2, DYDC2, CFAP68, C22orf15, MTX2, MCRIP2, MMRN2, JCAD, CMA1, VRK2, LOC220729, FAM186B,
TXN2, LAMTOR2, PCP2, ERMP1, FHIT, NIPAL2, UBE2K, DNAJC19, OXA1L, SLC16A8, MIA2, ZDHHC23, MPPE1, HSD17B7, OCIAD1, ZDHHC11, DAD1, KDM4C, BAZ2A, PDCD4-AS1, ZCCHC10, ADAM17, SKIC8, DMAC1, ITGAX,
NKD1, ASPRV1, MRPL45P2, C10orf95, PMS2P9, HAS3, FLJ37035, ECI1, C10orf95-AS1, CIRSR, C14orf119, ANKEF1, HMGCR, FGD3, LOC653739, RFX3, ANKAR, BIVM-ERCC5, TMC6, DDIT4, STIM2, COX17, C5orf15, GGT1, UFC1,
ELF1, EIF1B-AS1, BCO2, CISH, C1RL-AS1, PRSS54, TMEM219, NDUFB10, GHITM, TOMM70, DENND4C, CASC2, NBN, RBIS, COL9A3, LOC202181, H2BC6, C16orf46, PIK3R4, WIPI2, HMGA1P4, FLVCR2, GABARAPL2, PLXNC1, SH2D2A,
G2E3, IL17RA, ZDHHC11B, CCDC7, SLC51A, ST13, NIT2, CCDC192, ANAPC13, NCBP2, TXK, TPD52L1, RPL30, AP1G2, HDHD3, TPCN1, RABL2B, NMD3, ZC2HC1C, MYL9, H4C16, COX18, FCSK, ACAP2, IFI30,
ACSM3, CDC42SE2, ERCC5, H2AC6, PDCD10, RAB11FIP1, AURKAP1, NOL4L, NFE2L2, TMEM254, UGGT2, SP1, OMA1, LOC284837, TMEM238, ZMIZ1, ZNG1A, ATP5MC3, PRUNE1, PARL, PYROXD2, PEX19, CLDN20, CHMP2A, NDUFS2,
COMMD2, PSKH1, LEO1, BCL2A1, ZNF296, MTRNR2L2, ZNF169, SNORA27, SMG7, PYCARD-AS1, RNF138P1, FBXL19, FAM185A, ABHD3, SVIL, ANKRD19P, CCDC125, PIGX, NXT2, TMCC1, CFD, EPHX1, SUOX, DCUN1D1, DTX3L,
ZNF518A, LRRC69, APOBEC3F, XRCC4, MTRNR2L8, EFCAB13, PRR5-ARHGAP8, NSMCE1, NUP50-DT, ZNF768, BTBD18, RPL35A, ADAR, POLR1D, APOBEC2, RHPN1, LOC100129534, EIF3E, SH3BGR, MT-TF, CNFN, SLC4A1, SLC27A3, SNORD125, FAH,
PRKCD, PIGP, MAP3K21, CFAP53, PTGS1, MMAA, EPRS1, RMI2, C1QTNF6, MACIR, ALG6, PLEKHM1P1, LRRC58, DENND6B, MCCC2, HMGCS1, UTP23, PHOSPHO2, USP50, SEMA4G, CHCHD10, FLJ44635, CNBP, ANXA9, POLR2H,
MIR4258, LDAF1, WDR5B, DHX58, ATP5F1EP2, DNAJC10, STAT6, MAPK11, PLGRKT, COX7C, ARHGAP9, DOCK5, COXFA4L3, TMEM33, AGGF1, OSBPL7, RASGRP4, FAM24B-CUZD1, ATP5F1E, EPB41L4A, CLIC2, SENP5, SFXN4, MIR3653, ELF2,
PYCARD, TMEM81, ORAI3, LOC100506071, TYW1, SEPHS2, POLR2K, SERPINB9, RDH13, SLX1A, AP5M1, HTATIP2, LMBRD1, DCP2, RAB26, COX7B, GUSBP2, PMS2P2, CREG1, UQCRC2, LPIN3, TBC1D19, CATIP, CXXC5, EEIG1,
ARL5A, ICOSLG, PYCR2, RSPH1, AVIL, MBD4, TYMP, SOX4, IFT140, BIK, RNF31, CATSPERE, SLC8A2, ZNF552, MANBA, PDCD4, HSPB1, LOC400927, LRRIQ3, FBRS, ACOT13, PPHLN1

Gene set: SF268
